Organism: Homo sapiens
Source: DSigDB
Evidence: text mining of abstracts

Genes named with it (98):
- CHDH (choline dehydrogenase): PMID 22182482, 21733329, 21736820, 21118617, 19825219, 24119287
- HBB (hemoglobin subunit beta): PMID 22746365, 21894324, 21775563, 20852375, 22432725, 23423697
- PCNA (proliferating cell nuclear antigen): PMID 22172813, 23308056, 22610825, 23341188, 19186039, 24156238
- ALOX15 (arachidonate 15-lipoxygenase): PMID 23471029, 23919613, 20499314, 21070866, 23250786, 21236358
- IL4 (interleukin 4): PMID 23780918, 21626296, 22849952, 24485693, 22218160, 20576420
- FADS1 (fatty acid desaturase 1): PMID 21876360, 19954955, 19954955, 22024496, 22591901, 23809327
- VCAM1 (vascular cell adhesion molecule 1): PMID 19818442, 22378734, 21757893, 23312051, 21632157, 22572621
- IL6 (interleukin 6): PMID 22085587, 21530802, 23034965, 20797476, 24606710, 21147711
- ALOX5 (arachidonate 5-lipoxygenase): PMID 23308056, 23298524, 21236358, 21296957, 21296957, 23066085
- CD8A (CD8 subunit alpha): PMID 22340541, 23482450, 22040465, 23046564, 24274379
- INS (insulin): PMID 24100164, 21226540, 20199827, 23689286, 23255588, 24094087
- MAPK3 (mitogen-activated protein kinase 3): PMID 19933995, 23892603, 23892603, 22519408, 21727988, 23361365
- PLXNA3 (plexin A3): PMID 20708753, 22417521, 23887675, 23107732, 23448120, 20814437
- SLC7A1 (solute carrier family 7 member 1): PMID 23935291, 24023246, 22621246, 19666200, 23737082, 24757612
- INSR (insulin receptor): PMID 20930167, 20671994, 20158940, 22163304, 23433177, 22473784
- ABCA1 (ATP binding cassette subfamily A member 1): PMID 20841610, 23530645, 21771724, 22038684, 23613796, 19443194
- SCD (stearoyl-CoA desaturase): PMID 21614646, 20596920, 23048133, 23957397, 20597504, 20374883
- PHETA1 (PH domain containing endocytic trafficking adaptor 1): PMID 23967366, 23241455, 23766724, 23804810, 24396061, 21377138
- LINC01194 (long independently transcribed non-coding RNA 1194): PMID 20807460, 20196891, 23332800, 22221492, 22658938, 22369859
- SERPINB2 (serpin family B member 2): PMID 22367427, 21613555, 22319624, 23179200, 23735822
- BDNF-AS (BDNF antisense RNA): PMID 24593295, 22141190, 21151517, 22666534, 24076518, 23574159
- PPARA (peroxisome proliferator activated receptor alpha): PMID 19937854, 19937854, 20649987, 20649987, 22487606, 19952344
- LPL (lipoprotein lipase): PMID 23594712, 19937854, 24475308, 20930167, 24747115, 22041134
- PPARG (peroxisome proliferator activated receptor gamma): PMID 24794156, 23034965, 20179301, 22878980, 19804838, 20122166
- IL2 (interleukin 2): PMID 21626296, 22218160, 21440312, 21630032, 23023905, 21616147
- NFKB2 (nuclear factor kappa B subunit 2): PMID 23193970, 20196971, 20566969, 23951199, 22865918, 20042400
- IL10 (interleukin 10): PMID 22085587, 24489864, 21626296, 22849952, 24569415, 23465779
- HEBP1 (heme binding protein 1): PMID 21876360, 21880016, 22963444, 22748805, 20920477, 20920477
- IGLL3P (immunoglobulin lambda like polypeptide 3, pseudogene): PMID 24854601, 22047910, 21483641, 21705636, 24469870
- CYREN (cell cycle regulator of NHEJ): PMID 24501348, 22068866, 21443458, 24453077, 22353693, 20620224
- IL5 (interleukin 5): PMID 22805468, 22218160, 23701573, 21616147, 22902330, 23957343
- CSN2 (casein beta): PMID 22470015, 23561143, 19893499, 22072343, 19952281, 25026920
- TLR4 (toll like receptor 4): PMID 22186663, 24383504, 21653731, 21653731, 23433401, 21632157
- SELPLG (selectin P ligand): PMID 21739241, 22274861, 24530992, 21570777, 22440003, 21091545
- IFNG (interferon gamma): PMID 21658192, 19933995, 23741190, 20227099, 24274379
- NUCB2 (nucleobindin 2): PMID 21831993, 24063767, 23463554, 21269537, 22041134, 23482450
- ISYNA1 (inositol-3-phosphate synthase 1): PMID 24622833, 23238663, 25020606, 24113544, 20409549, 23159066
- IRF6 (interferon regulatory factor 6): PMID 24622833, 24485693, 25020606, 24177907, 23107686, 20601112
- ACKR5 (atypical chemokine receptor 5): PMID 23780918, 22475809, 24383504, 24383504, 20705919, 21223512
- CYGB (cytoglobin): PMID 20631419, 22621246, 21187320, 24760204, 24760401, 22975950
- TAOK1 (TAO kinase 1): PMID 21070866, 20705919, 22085595, 24524266, 24925287, 19427777
- SREBF1 (sterol regulatory element binding transcription factor 1): PMID 19954955, 24719886, 23305113, 24729033, 22464816, 20649987
- GP6 (glycoprotein VI platelet): PMID 23843691, 23332800, 25049605, 21822944, 21554810, 24579084
- F3 (coagulation factor III, tissue factor): PMID 21499116, 23661523, 23031481, 21571683, 24397938, 23094958
- RHO (rhodopsin): PMID 22175009, 21530802, 24501348, 23494041, 22227060, 22503690
- DDR2 (discoidin domain receptor tyrosine kinase 2): PMID 23234412, 24298756, 21535684, 24773410, 20044651, 23809981
- FFAR4 (free fatty acid receptor 4): PMID 23649389, 24746838, 20813253, 22542696, 20813258, 20813258
- GJA1 (gap junction protein alpha 1): PMID 24378994, 24378994, 22934026, 22934026, 21224503, 21224503
- CD4 (CD4 molecule): PMID 22250985, 24718773, 22340541, 23482450, 23046564, 23962659
- ICAM1 (intercellular adhesion molecule 1): PMID 22378736, 20196969, 20542512, 22378734, 20705919, 21755327
- IL13 (interleukin 13): PMID 23995043, 21658192, 22849952, 22805468, 23809981, 21616147
- CASP3 (caspase 3): PMID 22003853, 22415078, 20570403, 21892590, 24775220, 23967080
- CEACAM1 (CEA cell adhesion molecule 1): PMID 20393761, 23853631, 21036590, 19967563, 20673093
- ALB (albumin): PMID 22388930, 23562359, 22886495, 22950701, 23661523, 21045166
- PNPLA3 (patatin like domain 3, 1-acylglycerol-3-phosphate O-acyltransferase): PMID 23703724, 22313793, 22260859, 23768435, 22314192, 22221492
- TP53 (tumor protein p53): PMID 24246761, 24265065, 20383576, 21217086, 20620224
- ATP8A2 (ATPase phospholipid transporting 8A2): PMID 21094554, 24121995, 24396061, 21768100, 23613529, 24515807
- IL1B (interleukin 1 beta): PMID 20197086, 20004083, 19933995, 23086551, 24886466, 23826960
- HSD11B1 (hydroxysteroid 11-beta dehydrogenase 1): PMID 24507090, 23332800, 21901431, 23508715, 22629455, 23183517
- SLC25A20 (solute carrier family 25 member 20): PMID 21880016, 24114641, 20336774, 20336774, 24587285, 24942553
- SELE (selectin E): PMID 22378734, 24065166, 21870174, 22572621, 23179200
- ERBB2 (erb-b2 receptor tyrosine kinase 2): PMID 24012777, 24012777, 24052576, 24052576, 23530645, 23213007
- COX8C (cytochrome c oxidase subunit 8C): PMID 21371318, 20452984, 23361365, 23107686, 22435614, 24460246
- NFKB1 (nuclear factor kappa B subunit 1): PMID 20528561, 19933995, 24449365, 19874203, 20158940, 19573959
- ACE (angiotensin I converting enzyme): PMID 21678345, 20608989, 20334907, 21086684, 20575638, 21954446
- TRAPPC9 (trafficking protein particle complex subunit 9): PMID 23881381, 20492236, 20187993, 21854650, 21967854, 22868135
- BCL2 (BCL2 apoptosis regulator): PMID 20812919, 22415078, 22456439, 21569413, 23308056, 24250476
- KRT6B (keratin 6B): PMID 20692313, 23201820, 23872387, 22459059, 22224301
- NELFCD (negative elongation factor complex member C/D): PMID 22805468, 20854895, 20148912, 20227099, 20122166, 22976420
- CBL (Cbl proto-oncogene): PMID 22554584, 23984342, 20238044, 20508519, 20508519, 23947577
- ALOX12 (arachidonate 12-lipoxygenase, 12S type): PMID 22819560, 21236358, 20858748, 21864702, 23066085, 22678777
- EPHB2 (EPH receptor B2): PMID 21884275, 23892603, 21367920, 24674717, 20668435
- NGF (nerve growth factor): PMID 24076518, 20202804, 24798187, 21609203, 23735822
- POMC (proopiomelanocortin): PMID 21609458, 19844694, 21658782, 23735822, 23735822
- MMP9 (matrix metallopeptidase 9): PMID 20655721, 20196974, 20196974, 21799946, 21799946, 22253805
- SOD1 (superoxide dismutase 1): PMID 24023246, 20420579, 21045166, 23737082, 24250476, 21561620
- TNFAIP1 (TNF alpha induced protein 1): PMID 23601384, 24533609, 22648722, 23890355, 24305255, 22705429
- ELOVL2 (ELOVL fatty acid elongase 2): PMID 22024496, 23809327, 21829377, 24919687, 24292947, 23369366
- CETP (cholesteryl ester transfer protein): PMID 23375839, 23811423, 22697388, 21418031, 24460800, 24746832
- LEP (leptin): PMID 21609458, 23942243, 23433235, 22930072, 21036590, 21108487
- PLA2G7 (phospholipase A2 group VII): PMID 20706728, 23551952, 23551952, 21714585, 24528690
- KAT5 (lysine acetyltransferase 5): PMID 25072822, 24688934, 24688934, 22279454, 21714585
- GPX1 (glutathione peroxidase 1): PMID 22561296, 23963800, 24064909, 24757612, 22444044, 21444354
- IGFBP1 (insulin like growth factor binding protein 1): PMID 24100164, 21853221, 21036590, 21775563, 22464816, 23433177
- MPO (myeloperoxidase): PMID 20708753, 19921254, 24763556, 24573122, 23293968, 24780004
- PTGS1 (prostaglandin-endoperoxide synthase 1): PMID 23707669, 21880477, 24370448, 23978451, 21852616, 20194532
- TNF (tumor necrosis factor): PMID 24348457, 19543146, 20566969, 20538444, 20538444, 22007258
- OPTN (optineurin): PMID 21423000, 24485693, 23465779, 24465106, 23701573, 21632157
- GCG (glucagon): PMID 23203768, 19933995, 20471368, 24993337, 24993337
- TAS2R62P (taste 2 receptor member 62, pseudogene): PMID 21818279, 19948371, 23928861, 23928861, 24928171, 20484448
- FADS2 (fatty acid desaturase 2): PMID 19954955, 19954955, 22024496, 23957397, 19948371, 22591901
- MTR (5-methyltetrahydrofolate-homocysteine methyltransferase): PMID 20441425, 24696997, 21799946, 23235605, 22260268, 20854895
- IL27 (interleukin 27): PMID 24718773, 22923017, 23518681, 23166761, 23166761
- BBS9 (Bardet-Biedl syndrome 9): PMID 22014835, 22274862, 20042548, 21945053, 21815168, 23219126
- HMOX1 (heme oxygenase 1): PMID 20920477, 20920477, 24478369, 24478369, 23936010, 23936010
- PITX1 (paired like homeodomain 1): PMID 24049619, 20832129, 23548422, 24189760, 21142420, 25020606
- GINS1 (GINS complex subunit 1): PMID 20371730, 21614646, 23048133, 20812919, 23957397, 21108487
- IFNA1 (interferon alpha 1): PMID 21221832, 22805468, 20854895, 24763556, 23166761

Compound: Omega-3 Fatty Acids
